Gene list: PAK1
Species: Homo sapiens
Database: Harmonizome dataset KEA Substrates of Kinases
Description: p21 protein (Cdc42/Rac)-activated kinase 1. This gene encodes a family member of serine/threonine p21-activating kinases, known as PAK proteins. These proteins are critical effectors that link RhoGTPases to cytoskeleton reorganization and nuclear signaling, and they serve as targets for the small GTP binding proteins Cdc42 and Rac. This specific family member regulates cell motility and morphology. Alternatively spliced transcript variants encoding different isoforms have been found for this gene. [provided by RefSeq, Apr 2010] (NCBI Entrez Gene Database, 5058)
Link: http://www.ncbi.nlm.nih.gov/gene/5058
Set type: kinase
Association: substrate-kinase associations from low-throughput or high-throughput phosphoproteomics data
Measurement: association by data aggregation

Genes (56):
ABL1 ADRB2 AJUBA ARHGDIA ARHGEF2 ARPC1B AURKA BAD BRAF CASP1 CDK11B CRIPAK CSNK2A1 CSNK2A2 CTBP1 CTTN DYNLL1 ELF3 ESR1 FLNA FOXL2 FOXO1 FXR1 GIT1 GNAZ
H3C1 ILK ITGB3BP KIF2C LIMK1 MAP2K1 MAP3K1 MYL9 MYLK NCF1 NET1 NF2 PA2G4 PAK1 PCBP1 PGAM1 PGM1 PLK1 PPP1R12A PPP1R14A PRKCD PXN RAF1 SHC1 SNAI1
SPEN STAT5A STMN1 SYN1 TBCB VIM
